MPDU1-CDG
Homo sapiens, Orphanet rare diseases and associated genes

A rare disorder of multiple-pathway glycosylation characterised by psychomotor delay, seizures, failure to thrive, cardiomyopathy, and ichthyosis-like cutaneous anomalies.

Identifier: ORPHA:79323
Parent terms: is a Disorder of multiple glycosylation; is a Congenital disorder of glycosylation with skin involvement; is a Congenital disorder of glycosylation with epilepsy as a major feature; is a Rare syndromic intellectual disability without multiple congenital anomalies/dysmorphic syndrome

Associated genes (1):
- MPDU1 (mannose-P-dolichol utilization defect 1): disease-causing germline mutation(s), PMID:20301507
